Viral Hepatitis
Homo sapiens, Harmonizome dataset DisGeNET Gene-Disease Associations

A hepatitis that involves viral infection causing inflammation of the liver. (Human Disease Ontology, DOID_1884)

Link: https://www.disgenet.org/browser/0/1/0/C0814152
Set type: disease
Association: gene-disease associations curated from genetic association studies
Measurement: genetic association by data aggregation from genome-wide association and other genetic association studies

Genes (8):
EXT1 GGTLC1 GPT LEP LOC102724197 RAF1 SERPING1 UBE2B
